# Norovirus Hu/GII.4/CHDC4871/1977/US VP1

Organism: Homo sapiens
Source: Enrichr library Virus-Host PPI P-HIPSTer 2020
Set type: human proteins that interact, or are predicted to interact, with a virus or viral protein
Resource: http://phipster.org/

Genes (36):
- AP2A1 (adaptor related protein complex 2 subunit alpha 1)
- APP (amyloid beta precursor protein)
- ATM (ATM serine/threonine kinase)
- BAG3 (BAG cochaperone 3)
- BRCA1 (BRCA1 DNA repair associated)
- CD8A (CD8 subunit alpha)
- CSNK2A1 (casein kinase 2 alpha 1)
- EP300 (EP300 lysine acetyltransferase)
- EZR (ezrin)
- FN1 (fibronectin 1)
- GAPDH (glyceraldehyde-3-phosphate dehydrogenase)
- GRB2 (growth factor receptor bound protein 2)
- HSPA5 (heat shock protein family A (Hsp70) member 5)
- IGSF8 (immunoglobulin superfamily member 8)
- ITGA4 (integrin subunit alpha 4)
- LILRB1 (leukocyte immunoglobulin like receptor B1)
- MSN (moesin)
- NPM1 (nucleophosmin 1)
- RAD23B (RAD23 nucleotide excision repair protein B)
- SFN (stratifin)
- SQSTM1 (sequestosome 1)
- SRC (SRC proto-oncogene, non-receptor tyrosine kinase)
- STAT1 (signal transducer and activator of transcription 1)
- STAT3 (signal transducer and activator of transcription 3)
- SUMO2 (small ubiquitin like modifier 2)
- TERF1 (telomeric repeat binding factor 1)
- TERF2 (telomeric repeat binding factor 2)
- UBC (ubiquitin C)
- UBD (ubiquitin like modifier D)
- VCAM1 (vascular cell adhesion molecule 1)
- YWHAB (tyrosine 3-monooxygenase/tryptophan 5-monooxygenase activation protein beta)
- YWHAE (tyrosine 3-monooxygenase/tryptophan 5-monooxygenase activation protein epsilon)
- YWHAG (tyrosine 3-monooxygenase/tryptophan 5-monooxygenase activation protein gamma)
- YWHAH (tyrosine 3-monooxygenase/tryptophan 5-monooxygenase activation protein eta)
- YWHAQ (tyrosine 3-monooxygenase/tryptophan 5-monooxygenase activation protein theta)
- YWHAZ (tyrosine 3-monooxygenase/tryptophan 5-monooxygenase activation protein zeta)
